# ZNF420 (zinc finger protein 420)

Organism: Homo sapiens
Source: ChEA3 tissue library, breast
Content: genes co-expressed with the factor in samples of this tissue

Co-expressed genes (300):
ZNF569, UBTD2, RLF, ZNF322, FBXO45, ZNF654, ZNF625-ZNF20, ZNF184, ZNF260, PPP4R2, RBM15, LRIF1, MIER3, WAPL, PNRC2, AK6, PHF6, ZNF227, ZNF146, ZNF644, RC3H2, TFAM, ZFP69B, HNRNPLL, UBR5,
SCAMP1, ZNF14, GPBP1, RWDD4P1, VPS26A, PHTF2, ZNF443, ZNF354C, LYSMD3, LTN1, MAPK8, CUL5, GTF3C4, ZNF614, SMARCA5, C3orf38, SIRT1, SOCS4, KLHL28, SMG1P2, ZNF845, GTF2A1, ZBTB6, HLTF, SSR3,
ZNF140, ASNSD1, BLTP3B, IPMK, TAF7, PMS2, ZNF510, MATR3, ZNF134, C21orf91, DNAJB14, ZNF304, VCPIP1, RC3H1, ZBTB33, PARG, ASTE1, RP11-334A14.2, RAD17, NGLY1, ZNF286A, ARL5B, PPIL4, SETP17, UTP3,
TRAPPC8, AF224669.3, ZNF181, TRAT1, LARP4, OSBPL11, MRPL42P2, ZNF736, BLNK, ZMYM1, FAM13B, NPAT, RBM27, RBM12B, ARL2BPP10, FAR1, CEBPZ, ARMC1, ACAP2, OR51F4P, HS2ST1, ING3, STAM, PPP4R3B, KLHL15,
FANCM, ZBTB35, FBXW11, RMP64, RP11-454P7.1, SMARCAD1, LMBRD2, TIGD7, RBAK, SETX, ZNF148, ZFR, TAF1B, SMCHD1, SLF1, MIB1, RP11-178C3.6, ZNF84, RLIM, AMMECR1, PDIK1L, SWT1, SUZ12, RIF1, DNAAF2,
ZBTB1, ZZZ3, KPNA2, NUDT12, SGMS1, AMD1, ZUP1, MARCHF7, NFXL1, USPL1, ZNF607, RP11-50B3.1, ZNF189, OTUD6B, PPAT, AGGF1, RELL1, CCNT1, ZNF222, KBTBD2, ZNF394, OBI1, MAN2A1, WDR48, TRIM23,
ARFIP1, EDRF1, TRMT1L, ERBIN, IDI2, HSPA14, CRNKL1, CDK17, DCP2, SNX14, PLAA, SCYL2, DCUN1D4, PMS1, ATR, ZNF627, CREB1, STT3B, G3BP2, ARL8B, RNGTT, KIAA0232, TM9SF3, ZBTB41, ZNF12,
GMCL1, VBP1, ZNF24, CHD1, CSNK1G3, CANX, HSF2, ERCC6L2, VTA1, RANBP2, AC002069.5, USP12, ICE1, DDX20, ATP6V1C1, TRIM60P18, PTPN4, SENP1, SP3, STAG1, KBTBD6, ZNF670, USP38, CKAP2, APC,
FNIP1, DNAJC27, TAF9B, DDX3X, ZNF252P, EDEM3, RP11-157B13.13, RP11-157B13.3, HNRNPCP4, MTNAP1, CTD-2062A1.2, MBLAC2, SMAD5, CTDSPL2, ATF2, WRN, IVNS1ABP, RIOK2, AASDHPPT, ANKRD13C, G3BP1, FAM199X, ZNF680, CTD-2561J22.2, ABHD17B,
C1GALT1C1, USP37, BCLAF1, ZNF507, OSBPL8, PANK3, RPL7P19, RAP2A, SRFBP1, MYBL1, EML5, RPL7P8, RANBP6, RBBP4, HNRNPR, ZBTB11, MTFR1, RYBP, FAM76B, NEDD1, WDR47, IPO11, RP11-18B3.2, RP11-673E1.3, XRN2,
PIK3R4, AQR, CAND1, DPY19L4, PRPF40A, SNX16, SNX4, TMEM135, TBC1D23, ANKRD46, PHF3, UBR2, RPL21P121, NOC3L, PDS5A, PSMC6, YTHDF3, ZBED8L, ZNF180, ZNF28, ZNF30, VIRMA, RP11-724O16.1, C2orf69, AFTPH,
ZNF836, CCP110, PIBF1, SEL1L, MOB4, TGS1, CHIC1, DCUN1D1, TMEM184C, ZNF572, RP11-107K17.2, NWD1, SUCO, HBS1L, EXOC8, SUV39H2, MSH6, ZNF107, TWF1P1, DDX50, ANKRD28, SON, RASA2, ZBTB10, NBPF8
